acromesomelic dysplasia 3
Danio rerio, Alliance of Genome Resources disease annotations

An acromesomelic dysplasia that is characterized by short stature and shortened limbs with severe distal limb anomalies with rudimentary fingers and toes and that has material basis in homozygous mutation in the BMPR1B gene on chromosome 4q22.

Identifier: DOID:0081237
Synonyms: acromesomelic chondrodysplasia, with genital anomalies; acromesomelic chondrodysplasia with or without genital anomalies; acromesomelic dysplasia, Demirhan type; AMD3; AMDD
Parent terms: is a autosomal recessive disease; is a acromesomelic dysplasia; is a ovarian disease; is a Congenital Limb Deformities
Evidence codes: IEA electronic annotation

Associated genes (2):
- bmpr1ba (bone morphogenetic protein receptor type 1Ba): implicated via orthology, IEA based on BMPR1B (Hsa)
- bmpr1bb (bone morphogenetic protein receptor type 1Bb): implicated via orthology, IEA based on BMPR1B (Hsa)
